Relations of Homo sapiens NLRC3 in MSigDB transcription factor motif sets, through Pathway Commons

NLRC3 has its expression controlled by GABPB1.